Cell type: Myonuclei, Skeletal muscle
Species: Mus musculus
Database: singleCellBase
Subtypes: MTJ; NMJ; Nnknown myonuclei subpopulation; Slow myonuclei; Fast myonuclei
Papers: Single-nucleus RNA-seq and FISH identify coordinated transcriptional activity in mammalian myofibers
Tissue: Skeletal muscle

Markers, PMID 33037211 (3):
Col22a1, Erbb4, Titin

Markers, PMID 33037211 (5):
AchE5, AchR, Ano4, Hs6st2, Titin

Markers, PMID 33037211 (4):
- Runx1 (runt related transcription factor 1)
- Myh9 (myosin, heavy polypeptide 9, non-muscle)
- Titin
- Flnc (filamin C, gamma)

Markers, PMID 33037211 (2):
- Titin
- Myh7 (myosin, heavy polypeptide 7, cardiac muscle, beta)

Markers, PMID 33037211 (4):
- Myh1 (myosin, heavy polypeptide 1, skeletal muscle, adult)
- Myh2 (myosin, heavy polypeptide 2, skeletal muscle, adult)
- Myh4 (myosin, heavy polypeptide 4, skeletal muscle)
- Titin

Markers, PMID 33037211 (2):
Thbs4, Itgbl1
